Organism: Caenorhabditis elegans
Source: WormEnrichr library GO Biological Process GeneRIF Predicted zscore
Set type: genes predicted for the term from their co-expression with genes already linked to it

Genes (200):
hda-4, C26D10.6, nhr-88, rpy-1, mca-3, mef-2, mgl-2, nfki-1, F46G10.2, ZC581.9, klp-4, ipla-7, nep-2, acy-3, daf-5, azin-1, C34F6.10, gid-2, catp-7, ace-2, cca-1, trk-1, gei-1, cest-26, F54D1.6,
T01E8.1, nep-21, mca-2, soc-2, twk-7, C14A4.12, frm-3, kin-29, mig-39, unc-16, F54G2.1, pitp-1, nhx-4, dgk-1, lin-14, unc-79, twk-8, acy-4, unc-13, saeg-1, ceh-18, slo-1, nca-2, unc-103, dmsr-8,
dyn-1, T19D12.6, F32B5.7, lim-9, F21D12.3, clp-4, dct-6, mlk-1, dnbp-1, unc-49, pde-6, camt-1, madf-9, egl-15, tps-1, lgc-50, ampd-1, cab-1, lec-3, crim-1, ptl-1, unc-80, exc-5, atln-2, unc-9,
F28C1.3, unc-36, lgc-39, unc-82, C44H9.5, unc-14, ida-1, gbb-2, unc-64, itx-1, unc-43, jph-1, F13D2.1, tpa-1, lin-2, tom-1, hif-1, cdka-1, bar-1, dop-5, pept-3, slo-2, inx-1, ncx-2, egl-8,
gpcp-1, K05F1.6, glt-4, clip-1, ilcr-1, K03A11.5, drh-2, avr-15, cpna-1, olrn-1, gbb-1, klf-1, fbxl-1, ist-1, T12A7.2, kcc-2, unc-104, nlp-14, bam-2, mpz-1, nkb-3, H10E21.5, dlk-1, pdfr-1, cpna-5,
kin-2, tat-2, unc-10, nhr-6, gem-1, marc-5, rhgf-1, ncr-1, lev-10, sma-9, dgk-5, lgc-56, nep-26, ncx-4, adah-1, trak-1, rgs-6, unc-2, nep-11, spv-1, qui-1, aex-3, tax-6, ncs-2, hir-1,
dmsr-1, pes-7, cccp-1, nrx-1, unc-53, aat-5, T13H5.1, frpr-5, egl-10, unc-7, abts-3, twk-2, unk-1, gcy-28, clh-2, xbx-5, trp-2, lfi-1, plc-1, ZK121.2, T23F2.2, rig-6, egl-19, ckr-2, kin-1,
pde-1, T19D12.2, rege-1, pde-4, gap-1, tmc-1, lin-18, npr-28, rskn-2, T28D6.5, mfsd-6, dop-2, DH11.5, rbf-1, seb-3, gar-2, K09E9.1, gpa-7, mrp-1, aexr-3, sipa-1, jnk-1, hlh-11, egl-44, vhp-1

Gene set: positive regulation of cytoplasmic transport (GO:1903651)
